Organism: Homo sapiens
Source: GTRD 20.06 (part 3 of 4)
Method: at least one ChIP-seq meta-cluster of the factor in the promoter, -1000 to +100 bp from the transcription start site

Bound genes, continued:
JMJD6, JMJD8, JOSD1, JPH2, JPT1, JPX, JRK, JRKL, JTB, JTB-DT, JUN, JUNB, JUP, KANK2, KANSL1, KANSL2, KANSL3, KARS1, KAT14, KAT2A, KAT6A, KAT7, KAT7P1, KAT8, KATNA1,
KATNBL1, KATNIP, KAZALD1, KBTBD2, KBTBD3, KBTBD4, KBTBD6, KBTBD6-DT, KBTBD7, KC6, KCNB1, KCND1, KCNE3, KCNH1, KCNH3, KCNIP2, KCNIP2-AS1, KCNK13, KCNMB2, KCNMB3, KCNQ1OT1, KCTD10, KCTD11, KCTD14, KCTD15,
KCTD16, KCTD18, KCTD2, KCTD20, KCTD21-AS1, KCTD3, KCTD5, KCTD6, KCTD7, KCTD9, KDELR2, KDELR3, KDF1, KDM1A, KDM1B, KDM2A, KDM2B, KDM3B, KDM4A, KDM4C, KDM5A, KDM5B, KDM5C, KDM6B, KDM7A,
KDM7A-DT, KDM8, KDSR, KDSR-DT, KHDRBS1, KHK, KHNYN, KIAA0040, KIAA0319, KIAA0513, KIAA0586, KIAA0753, KIAA0825, KIAA1143, KIAA1191, KIAA1217, KIAA1586, KIAA1671, KIAA1958, KIAA2013, KIF11, KIF12, KIF14, KIF15, KIF16B,
KIF18A, KIF18B, KIF20A, KIF20B, KIF21A, KIF22, KIF23-AS1, KIF27, KIF2C, KIF3B, KIF6, KIF9, KIFBP, KIFC1, KIFC3, KIN, KITLG, KLC1, KLC2, KLF10, KLF11, KLF16, KLF3, KLF4, KLHDC1,
KLHDC10, KLHDC2, KLHDC3, KLHDC4, KLHDC7A, KLHDC8A, KLHDC9, KLHL11, KLHL12, KLHL18, KLHL20, KLHL21, KLHL24, KLHL28, KLHL32, KLHL38, KLHL42, KLHL7, KLHL9, KLLN, KMO, KMT2A, KMT2B, KMT2C, KMT2E,
KMT5A, KMT5B, KNL1, KNSTRN, KNTC1, KPNA1, KPNA4, KPNA5, KPNB1, KPNB1-DT, KRABD2, KRABD4, KRABD5, KRCC1, KREMEN2, KRR1, KRT10, KRT10-AS1, KRT15, KRT18, KRT19, KRT223P, KRT23, KRT4, KRT7,
KRT7-AS, KRT8, KRT86, KRTAP3-1, KRTCAP2, KSR2, KTI12, KYAT1, KYAT3, KYNU, L1CAM, L2HGDH, L3HYPDH, LACC1, LACTB2, LACTB2-AS1, LAMA5, LAMA5-AS1, LAMB1, LAMB3, LAMC2, LAMTOR1, LAMTOR2, LAMTOR3, LAMTOR4,
LANCL1, LAPTM4A, LAPTM4B, LARP1, LARP4B, LARP4B-DT, LARP7, LARS1, LARS2, LAS1L, LATS1, LBHD1, LCDR, LCEP1, LCMT1, LCMT2, LCNL1, LCOR, LCORL, LDAF1, LDAH, LDHA, LDHD, LDLR, LDLRAD4,
LDLRAP1, LEF1, LEKR1, LEMD1, LEMD3, LENG8, LENG8-AS1, LENG9, LEPR, LEPROT, LEPROTL1, LETM1, LETMD1, LFNG, LGALS1, LGALS3BP, LGALS9, LGI1, LGI4, LGR5, LHFPL2, LHFPL5, LIAS, LIG1, LIG3,
LIG4, LIM2, LIMA1, LIMD2, LIMK2, LIMS1, LIMS2, LIN28B, LIN28B-AS1, LIN37, LIN54, LIN7C, LINC00112, LINC00240, LINC00339, LINC00365, LINC00479, LINC00513, LINC00536, LINC00612, LINC00620, LINC00652, LINC00662, LINC00667, LINC00680,
LINC00703, LINC00847, LINC00853, LINC00885, LINC00886, LINC00898, LINC00901, LINC00910, LINC00933, LINC00941, LINC00957, LINC01011, LINC01012, LINC01038, LINC01089, LINC01101, LINC01124, LINC01126, LINC01128, LINC01132, LINC01143, LINC01194, LINC01234, LINC01270, LINC01275,
LINC01276, LINC01278, LINC01291, LINC01293, LINC01315, LINC01426, LINC01431, LINC01446, LINC01465, LINC01484, LINC01508, LINC01535, LINC01547, LINC01558, LINC01569, LINC01572, LINC01600, LINC01605, LINC01623, LINC01635, LINC01637, LINC01671, LINC01686, LINC01730, LINC01745,
LINC01767, LINC01775, LINC01820, LINC01843, LINC01909, LINC01910, LINC01960, LINC01962, LINC01970, LINC01978, LINC01979, LINC02015, LINC02028, LINC02093, LINC02098, LINC02130, LINC02139, LINC02166, LINC02175, LINC02226, LINC02259, LINC02280, LINC02288, LINC02303, LINC02331,
LINC02352, LINC02361, LINC02401, LINC02408, LINC02418, LINC02453, LINC02481, LINC02482, LINC02532, LINC02620, LINC02652, LINC02724, LINC02733, LINC02742, LINC02864, LINC02875, LINC02889, LINC02897, LINC02901, LINC02961, LINC02980, LINC02982, LINC02983, LINC02987, LINC03007,
LINC03009, LINC03011, LINC03014, LINC03064, LINC03065, LINC03099, LINC03100, LINC03143, LINC03146, LINS1, LIPT1, LIPT2, LIPT2-AS1, LITAF, LIX1L-AS1, LL0XNC01-250H12.3, LLGL2, LLPH, LLPH-DT, LMAN1L, LMAN2, LMBR1, LMBR1L, LMBRD1, LMBRD2,
LMCD1, LMF2, LMNA, LMNB1, LMNB1-DT, LMNB2, LMNTD2, LMO7, LMTK2, LNC-LBCS, LNCATV, LNCMB1, LNP1, LNPEP, LNX1, LNX1-AS2, LOC100131496, LOC100132857, LOC100288001, LOC100288637, LOC100289230, LOC100419318, LOC100422399, LOC100507053, LOC100507250,
LOC100652758, LOC100996437, LOC101926907, LOC101927018, LOC101927609, LOC101927702, LOC101928008, LOC101928053, LOC101928401, LOC101928450, LOC101928525, LOC101928565, LOC101928881, LOC101929408, LOC101929566, LOC101929609, LOC101929698, LOC101930100, LOC102606466, LOC102723324, LOC102723834, LOC102724220, LOC102724877, LOC105274304, LOC105369167,
LOC105369728, LOC105369885, LOC105370103, LOC105370532, LOC105370777, LOC105370906, LOC105371062, LOC105371430, LOC105371773, LOC105372143, LOC105372165, LOC105372430, LOC105372480, LOC105372710, LOC105372988, LOC105374655, LOC105375635, LOC105376713, LOC105376944, LOC105377134, LOC105377329, LOC105379109, LOC107984643, LOC107984948, LOC107985535,
LOC107986951, LOC107987142, LOC122526780, LOC124900192, LOC124900193, LOC124900275, LOC124900339, LOC124900372, LOC124900399, LOC124900425, LOC124900476, LOC124901990, LOC124902280, LOC124902477, LOC124902629, LOC124902769, LOC124902826, LOC124903031, LOC124903523, LOC124903567, LOC124903629, LOC124903667, LOC124903956, LOC124904039, LOC124904048,
LOC124904154, LOC124904695, LOC124904890, LOC124904917, LOC124905013, LOC124905134, LOC124906209, LOC124906892, LOC127814295, LOC284788, LOC388282, LOC390332, LOC645967, LOC646012, LOC730668, LOC93429, LOH12CR2, LONP1, LONP2, LONRF1, LONRF3, LOX, LPAR1, LPAR5, LPAR6,
LPCAT1, LPIN1, LPP, LPXN, LRBA, LRCH3, LRG1, LRIF1, LRIG1, LRIG2, LRIG2-DT, LRMDA, LRP10, LRP2BP, LRP3, LRP5L, LRPAP1, LRRC1, LRRC14, LRRC2, LRRC23, LRRC27, LRRC28, LRRC37A3, LRRC37A5P,
LRRC41, LRRC45, LRRC46, LRRC47, LRRC49, LRRC4C, LRRC51, LRRC56, LRRC57, LRRC59, LRRC61, LRRC70, LRRC75B, LRRC78P, LRRC8A, LRRC8D, LRRC8E, LRRC9, LRRCC1, LRRIQ3, LRSAM1, LRWD1, LSAMP, LSG1, LSM1,
LSM14B, LSM5, LSM8, LSR, LTA4H, LTAP1, LTBP1, LTBP3, LTBR, LTN1, LTO1, LTV1, LUC7L, LUC7L2, LUC7L3, LURAP1L, LURAP1L-AS1, LY6K, LY6S-AS1, LYAR, LYNX1, LYPD3, LYPD5, LYPLA2, LYPLAL1,
LYPLAL1-DT, LYRM1, LYRM2, LYRM7, LYSET, LYSMD1, LYSMD3, LYSMD4, LYVE1, LYZ, LZIC, LZTFL1, LZTS2, LZTS3, MAB21L3, MACIR, MACROD1, MACROH2A2, MAD1L1, MAD2L1, MAD2L1BP, MADCAM1, MADD, MAEA, MAF,
MAF1, MAFA, MAFB, MAFK, MAGED1, MAGED2, MAGEF1, MAGI1-IT1, MAGI2-AS3, MAGOH, MAGOH-DT, MAHAC, MAIP1, MAK, MAK16, MALAT1, MALSU1, MALT1, MAMDC2, MAML1, MAML2, MAML3, MAN1A2, MAN2A2, MAN2C1,
MANBAL, MANCR, MANEA, MANEA-DT, MANEAL, MANF, MAP1LC3B, MAP1S, MAP2K2, MAP2K3, MAP2K4, MAP2K5, MAP2K7, MAP3K1, MAP3K11, MAP3K13, MAP3K3, MAP3K7, MAP3K7CL, MAP3K8, MAP4, MAP4K1, MAP4K2, MAP4K3, MAP4K3-DT,
MAP9, MAPDA, MAPK13, MAPK14, MAPK1IP1L, MAPK6, MAPK6-DT, MAPK7, MAPK8, MAPK8IP3, MAPKAP1, MAPKAPK3, MAPKAPK5, MAPKAPK5-AS1, MAPRE2, MARCHF7, MARCHF9, MARCKSL1, MARF1, MARK2, MARK3, MARK4, MARS1, MARS2, MARVELD2,
MASP1, MAST4, MAT2A, MATCAP1, MATCAP2, MATN3, MATR3, MAVS, MAX, MAZ, MB, MBD1, MBD2, MBD3L1, MBD4, MBD5, MBIP, MBLAC2, MBNL1, MBNL3, MBOAT7, MBTD1, MBTPS2, MCAT, MCC,
MCCC2, MCEE, MCF2L, MCF2L2, MCF2L2P1, MCFD2, MCL1, MCM10, MCM2, MCM3AP, MCM4, MCM5, MCM7, MCM8, MCMBP, MCPH1, MCPH1-DT, MCRIP2, MCRS1, MCTS2, MCU, MDC1, MDGA2, MDH1B, MDH2,
MDM2, MDM4, MDN1, MDP1, MEA1, MEAF6, MEAK7, MED1, MED10, MED13, MED14, MED15, MED17, MED18, MED19, MED20, MED22, MED23, MED24, MED29, MED30, MED31, MED4, MED6, MED7,
MED8, MED9, MEF2D, MEGF8, MEGF9, MEIS1, MEIS2, MEMO1, MEMO1P4, MEN1, MEPCE, MERTK, METAP1D, METAP2, Metazoa_SRP, METRNL, METTL13, METTL14-DT, METTL15, METTL17, METTL18, METTL21A, METTL23, METTL25, METTL25B,
METTL26, METTL27, METTL2A, METTL2B, METTL3, METTL5, METTL6, METTL8, METTL9, MEX3A, MFAP1, MFAP3, MFF, MFF-DT, MFN1, MFNG, MFSD1, MFSD11, MFSD6, MGA, MGAT1, MGAT2, MGME1, MGP, MGRN1,
MGST1, MGST2, MGST3, MHENCR, MIA2, MIA3, MIATNB, MIB2, MICA, MICAL1, MICALL1, MICB, MICOS10, MICOS10-DT, MICOS13, MICU2, MID1IP1, MIDEAS, MIDEAS-AS1, MIDN, MIEF1, MIEF2, MIEN1, MIF, MIF4GD,
MIF4GD-DT, MIGA1, MIGA2, MIIP, MIMS1, MINCR, MINDY1, MINDY2, MINDY2-DT, MINDY3, MINPP1, MIOS, MIPEP, MIPEPP3, MIPOL1, MIR100HG, MIR1289-1, MIR1302-3, MIR145, MIR150, MIR152, MIR153-1, MIR1538, MIR155HG, MIR17HG,
MIR181A2HG, MIR190B, MIR191, MIR194-2HG, MIR23A, MIR27A, MIR300, MIR3124, MIR3142HG, MIR3143, MIR3147, MIR3147HG, MIR3153, MIR3154, MIR3178, MIR3190, MIR3196, MIR320A, MIR345, MIR34C, MIR3613, MIR3678, MIR378J, MIR3912, MIR3913-1,
MIR3928, MIR3976HG, MIR4279, MIR4317, MIR4425, MIR4435-2HG, MIR4437, MIR4453HG, MIR4458HG, MIR4470, MIR4482, MIR4505, MIR4512, MIR4515, MIR4519, MIR4521, MIR4522, MIR4638, MIR4664, MIR4665, MIR4669, MIR4716, MIR4727, MIR4733, MIR4734,
MIR4757, MIR4795, MIR5087, MIR5091, MIR5093, MIR5188, MIR548H2, MIR549A, MIR5588, MIR5696, MIR5707, MIR5708, MIR584, MIR618, MIR6781, MIR6784, MIR6790, MIR6811, MIR6853, MIR7-3, MIR7-3HG, MIR762HG, MIR7849, MIR7973-1, MIR8059,
MIR9-3HG, MIR924HG, MIR933, MIRLET7I, MIRLET7IHG, MIS12, MIS18BP1, MISFA, MISP3, MITD1, MIX23, MIXL1, MKKS, MKLN1, MKNK2, MKRN1, MKRN2, MKRN2OS, MKRN3, MKS1, MLEC, MLH1, MLKL, MLLT11, MLLT6,
MLPH, MLX, MLXIPL, MLYCD, MMAB, MMADHC, MMP1, MMP15, MMP16, MMP19, MMP28, MMRN2, MMS19, MMUT, MNAT1, MND1, MNT, MOAP1, MOB1A, MOB1B, MOB3C, MOB4, MOCS2, MOCS2-DT, MOCS3,
MOGAT2, MOGAT3, MOGS, MON1B, MON2, MORC2, MORC3, MORF4L1, MORN1, MOSPD3, MOV10, MPDU1-AS1, MPG, MPHOSPH10, MPHOSPH6, MPHOSPH8, MPHOSPH9, MPIG6B, MPLKIP, MPP1, MPP2, MPPE1, MPV17, MPZL3, MRE11,
MRFAP1, MRFAP1L1, MRFAP1L2, MRM1, MRM2, MRNIP, MRNIP-DT, MROCKI, MROH8, MRPL1, MRPL10, MRPL11, MRPL12, MRPL13, MRPL15, MRPL16, MRPL17, MRPL19, MRPL20, MRPL20-AS1, MRPL21, MRPL22, MRPL24, MRPL27, MRPL28,
MRPL3, MRPL30, MRPL32, MRPL33, MRPL34, MRPL36, MRPL38, MRPL39, MRPL4, MRPL40, MRPL41, MRPL42, MRPL43, MRPL44, MRPL46, MRPL47, MRPL48, MRPL50, MRPL51, MRPL52, MRPL53, MRPL54, MRPL55, MRPL57, MRPL58,
MRPL9, MRPS10, MRPS11, MRPS14, MRPS16, MRPS17, MRPS18A, MRPS18C, MRPS2, MRPS21, MRPS22, MRPS23, MRPS25, MRPS26, MRPS27, MRPS28, MRPS31, MRPS31P5, MRPS33, MRPS34, MRPS35, MRRF, MRS2, MRTFB, MRTO4,
MS4A1, MSANTD2, MSANTD2-AS1, MSH3, MSH4, MSH5, MSH5-SAPCD1, MSI2, MSL1, MSMO1, MSMP, MSRB1, MSRB3, MST1, MST1L, MSTO1, MT-ATP6, MT-ATP8, MT-TK, MT-TS1, MT2A, MTA1, MTA2, MTAP, MTARC1,
MTARC2, MTBP, MTCH1, MTCH2, MTCO3P12, MTERF1, MTERF4, MTF2, MTFR1L, MTFR2, MTG1, MTG2, MTHFD1, MTHFD1L, MTHFD2, MTHFD2L, MTHFR, MTHFS, MTHFSD, MTIF2, MTIF3, MTLN, MTMR12, MTMR14, MTMR2,
MTMR4, MTMR9, MTMR9LP, MTNAP1, MTOR, MTPN, MTR, MTRES1, MTREX, MTRF1, MTRF1L, MTRFR, MTRR, MTSS1, MTTP, MTUS1, MTX1, MTX2, MTX3, MUC1, MUC12-AS1, MUC15, MUC4, MUL1, MUS81,
MUTYH, MVB12A, MVB12B, MVK, MXD1, MXD4, MXRA8, MYADM, MYBBP1A, MYBL1, MYBPC1, MYC, MYCBP, MYD88, MYDGF, MYG1, MYH10, MYH9, MYH9-DT, MYL12-AS1, MYL12A, MYL12B, MYL5, MYL6, MYL6B,
MYL6B-AS1, MYLIP, MYLK3, MYNN, MYO15B, MYO18A, MYO19, MYO1B, MYO1B-AS1, MYO1C, MYO1E, MYO5C, MYO9A, MYO9B, MYOF, MYRFL, MYSM1, N4BP1, N4BP2L1, NAA15, NAA16, NAA20, NAA35, NAA38, NAA40,
NAA50, NAA50P2, NAA60, NAALADL2, NAB2, NABP1, NABP2, NACA, NADK2, NAE1, NAF1, NAGK, NAGLU, NAGPA, NAIF1, NAMPT, NAMPT-AS1, NANOS3, NANP, NAPEPLD, NARF, NARF-AS2, NARS1, NASP, NAT10,
NAT14, NAT8, NAT9, NATD1, NAV1, NAV2-AS3, NAV3, NAXD, NAXE, NBAS, NBEAL1, NBN, NBPF1, NBPF11, NBPF12, NBPF3, NBR1, NBR2, NCAM2, NCAPD2, NCAPD3, NCAPG, NCAPH2, NCBP2, NCBP2-AS1,
NCBP2AS2, NCDN, NCK1, NCK1-DT, NCKAP5L, NCLN, NCOA3, NCOA4, NCOA6, NCOA7, NCOR1, NCOR2, NCSTN, NDC1, NDE1, NDEL1, NDFIP2, NDFIP2-AS1, NDOR1, NDP, NDRG1, NDRG2, NDST2, NDUFA11, NDUFA12,
NDUFA13, NDUFA2, NDUFA5, NDUFA7, NDUFA9, NDUFAB1, NDUFAF1, NDUFAF3, NDUFAF4, NDUFAF5, NDUFAF7, NDUFAF8, NDUFB1, NDUFB10, NDUFB11, NDUFB2, NDUFB3, NDUFB4, NDUFB5, NDUFB6, NDUFB7, NDUFB8, NDUFB9, NDUFC1, NDUFC2,
NDUFC2-KCTD14, NDUFS1, NDUFS2, NDUFS3, NDUFS4, NDUFS5, NDUFS6, NDUFS7, NDUFS8, NDUFV1, NDUFV1-DT, NDUFV2-AS1, NDUFV3, NEAT1, NEBL, NECAB3, NECAP1, NECAP2, NECTIN4, NEDD1, NEDD4L, NEDD9, NEK11, NEK2, NEK4,
NEK7, NEK8, NEK9, NELFA, NELFCD, NELFE, NEMF, NEMP1, NEMP2, NEMP2-DT, NEO1, NEPRO-AS1, NET1, NEU1, NEU3, NEURL2, NEURL4, NF1, NFAT5, NFATC2, NFATC3, NFE2L1, NFE2L1-DT, NFE2L2, NFIA,
NFIB, NFIC, NFIL3, NFKB1, NFKB2, NFKBIA, NFKBID, NFKBIL1, NFKBIZ, NFRKB, NFU1, NFX1, NFXL1, NFYA, NFYC, NGDN, NGEF, NGLY1, NGRN, NHERF2, NHLRC3, NHP2, NHSL1, NIBAN2, NICN1,
NIF3L1, NIFK, NIN, NINJ1, NINL, NIP7, NIPA2, NIPBL, NIPSNAP1, NIT1, NKAIN4, NKAP, NKAPD1, NKD1, NKIRAS1, NKIRAS2, NKPD1, NLE1, NLGN1, NLRX1, NMB, NMD3, NME1, NME1-NME2, NME2,
NME6, NME7, NMNAT1, NMNAT3, NMRAL1, NMRK1, NMT1, NNMT, NOA1, NOAZFP, NOB1, NOC2L, NOC3L, NOD1, NOL10, NOL11, NOL12, NOL3, NOL4L, NOL6, NOL7, NOL8, NOL9, NOLC1, NOM1,
NOMO3, NOP10, NOP16, NOP2, NOP53, NOP56, NOP9, NOPCHAP1, NORAD, NOSIP, NOXA1, NPAS2, NPAS3, NPAS4, NPAT, NPC1, NPDC1, NPHP1, NPHP3, NPHP3-ACAD11, NPIPB2, NPL, NPLOC4, NPM1, NPM3,
NPPA-AS1, NPRL2, NPRL3, NPW, NQO1, NQO1-DT, NQO2, NQO2-AS1, NR0B2, NR1D1, NR1H2, NR1H3, NR2C1, NR2C2, NR2F1, NR2F1-AS1, NR2F2, NR2F6, NR3C1, NR3C2, NR4A1, NR4A2, NR5A1, NR6A1, NRAS,
NRBF2, NRBP1, NRDC, NRDE2, NREP, NRG3, NRL, NRM, NRP1, NRSN2, NSA2, NSD2, NSD3, NSG2, NSL1, NSMAF, NSMCE1, NSMCE1-DT, NSMCE2, NSMCE4A, NSRP1, NSUN2, NSUN3, NSUN4, NSUN5,
NSUN6, NSUN7, NT5C, NT5C3A, NT5DC2, NT5M, NTAN1, NTAQ1, NTHL1, NTM-AS3, NTMT1, NTPCR, NUB1, NUBP1, NUBP2, NUBPL, NUCB2, NUCKS1, NUCLEOLIN, NUDC, NUDCD1, NUDCD3, NUDT1, NUDT13, NUDT16,
NUDT16-DT, NUDT17, NUDT22, NUDT3, NUDT5, NUDT6, NUDT7, NUF2, NUFIP1, NUFIP2, NUMA1, NUP107, NUP133, NUP153, NUP155, NUP160, NUP188, NUP214, NUP37, NUP42, NUP43, NUP50, NUP50-DT, NUP54, NUP85,
NUPR1, NUS1, NUTF2, NUTM1, NUTM2A-AS1, NXF1, NXN, NXT2, OARD1, OAS2, OAS3, OAZ3, OBSL1, OCEL1, OCLN, ODAD3, ODC1, ODF2, ODR4, OFD1, OGA, OGDH, OGFOD1, OGFOD2, OGFR,
OGFR-AS1, OGG1, OGT, OIP5-AS1, OLA1, OLFM1, OLMALINC, OPA1, OPA3, OPLAH, ORAI3, ORC1, ORC3, ORC4, ORC5, ORMDL1, ORMDL2, ORMDL3, OS9, OSBPL10, OSBPL11, OSBPL3, OSBPL6, OSBPL7, OSBPL8,
OSCP1, OSER1, OSER1-DT, OSGEPL1, OSGEPL1-AS1, OSGIN1, OSGIN2, OSMR, OST4, OSTC, OSTF1, OSTM1, OTUB1, OTUD5, OTUD6B, OTUD6B-AS1, OTUD7B, OTX1, OVCA2, OVGP1, OVOL2, OXA1L, OXA1L-DT, OXLD1, OXNAD1,
OXR1, OXSM, OXSR1, P2RX4, P2RY2, P4HB, PA2G4, PAAF1, PABPC1, PABPC1L, PABPC4, PABPN1, PACRG, PACS1, PACSIN2, PACSIN3, PAF1, PAFAH1B2, PAFAH2, PAH, PAIP2, PAK1IP1, PAK2, PALB2, PALD1,
PALMD, PALS1, PAN2, PAN3, PANK1, PANK1-AS1, PANK2, PANK3, PANX1, PAPOLA, PAPOLG, PAPSS1, PAQR4, PAQR7, PARAIL, PARD3, PARD6A, PARD6B, PARG, PARGP1, PARK7, PARL, PARN, PARP1, PARP12,
PARP16, PARP2, PARP3, PARP4, PARP9, PARPBP, PATL1, PATZ1, PAXBP1, PAXBP1-AS1, PAXIP1, PBRM1, PBX1, PBX1-AS1, PBX2, PC, PCBD1, PCBD2, PCBP1, PCBP1-AS1, PCBP2, PCBP4, PCCA, PCCB, PCDH1,
PCDHB2, PCDHGB2, PCED1A, PCF11, PCGF2, PCGF3-AS1, PCID2, PCK2, PCLAF, PCM1, PCMT1, PCMTD1, PCMTD2, PCNA, PCNP, PCNX3, PCNX4, PCNX4-DT, PCSK7, PCTP, PCYT1A, PDAP1, PDCD10, PDCD11, PDCD2,
PDCD6, PDCD6IP, PDCD6IPP2, PDCD7, PDCL, PDCL3, PDE11A, PDE4A, PDE4C, PDE4D, PDE4DIPP6, PDE5A, PDE6D, PDE7A, PDE8A, PDE9A, PDF, PDGFB, PDGFRB, PDHA1, PDHB, PDHX, PDIA6, PDLIM1, PDLIM2,
PDLIM5, PDRG1, PDS5B, PDSS1, PDXK, PDZD2, PDZD7, PDZD8, PDZD9, PDZK1, PDZRN3, PEAK1, PECAM1, PEG10, PELATON, PEMT, PEPD, PER2, PERP, PES1, PET100, PET117, PEX1, PEX11G, PEX12,
PEX13, PEX16, PEX19, PEX2, PEX26, PEX3, PEX5, PEX6, PFDN1, PFDN4P1, PFDN5, PFDN6, PFKFB3, PFKFB3-AS1, PFKM, PFN1, PFN2, PGAM1, PGAM5, PGAP3, PGAP6, PGBD2, PGBD4, PGC, PGD,
PGGT1B, PGK1, PGLYRP2, PGM2, PGM3, PGP, PGRMC2, PGS1, PHACTR1, PHACTR4, PHAF1, PHAX, PHB1, PHB2, PHC1, PHC2, PHF11, PHF12, PHF14, PHF19, PHF21A, PHF23, PHF5A, PHF7, PHIP,
PHKB, PHKG1, PHKG2, PHLDA1, PHLDA2, PHLDA3, PHLDB1, PHLDB3, PHOSPHO2, PHPT1, PHTF2, PHYH, PI4K2A, PI4KA, PI4KB, PIAS3, PIBF1, PICK1, PIDD1, PIERCE1, PIERCE2, PIGA, PIGB, PIGBOS1, PIGC,
PIGF, PIGG, PIGH, PIGL, PIGM, PIGO, PIGO-AS1, PIGS, PIGT, PIGU, PIGV, PIGW, PIGX, PIH1D1, PIH1D2, PIK3AP1, PIK3C2A, PIK3C3, PIK3CA, PIK3CA-DT, PIK3CD, PIK3IP1, PIK3R1, PIK3R2, PIK3R4,
PIKFYVE, PIM1, PIM2, PIM3, PIN4, PIP4K2B, PIP4K2C, PIP4P2, PIP5K1B, PIPOX, PISD, PITHD1, PITPNA-AS1, PITPNB, PITPNC1, PITPNM1, PIWIL2, PJA1, PJA2, PKIB, PKIG, PKM, PKMYT1, PKN2, PKNOX1,
PKP2, PKP4, PKP4-AS1, PLA2G15, PLA2G4B, PLA2G4C, PLA2G4F, PLA2R1, PLAA, PLAG1, PLAGL2, PLCB4, PLCD1, PLCD3, PLCE1, PLCG1, PLCH1, PLCXD1, PLCXD2, PLD1, PLD3, PLEC, PLEKHA2, PLEKHA4, PLEKHA5,
PLEKHA6, PLEKHA8, PLEKHA8P1, PLEKHB1, PLEKHF1, PLEKHF2, PLEKHG2, PLEKHG4, PLEKHH1, PLEKHH3, PLEKHJ1, PLEKHM1, PLEKHM1P1, PLEKHM3, PLEKHN1, PLG, PLGRKT, PLK4, PLPBP, PLPP5, PLPP6, PLRG1, PLS1, PLSCR1, PLSCR3,
PLSCR4, PLXDC1, PLXNA2, PLXNB1, PLXNB2, PMEL, PMFBP1, PML, PMPCA, PMPCB, PMS1, PMS2, PMS2CL, PMS2P3, PNKD, PNKP, PNN, PNO1, PNP, PNPLA1, PNPLA2, PNPLA7, PNPLA8, PNPO, PNRC1,
PNRC1-DT, PNRC2, POC1A, POFUT2, POFUT3, POFUT4, POGK, POGLUT1, POGZ, POLA1, POLA2, POLB, POLD1, POLD2, POLD3, POLD4, POLDIP2, POLDIP3, POLE, POLE2, POLE4, POLG, POLG-DT, POLG2, POLH,
POLI, POLK, POLL, POLM, POLN, POLQ, POLR1B, POLR1C, POLR1F, POLR1H, POLR1HASP, POLR2B, POLR2C, POLR2D, POLR2G, POLR2H, POLR2I, POLR2J, POLR2J3-UPK3BL2, POLR2J4, POLR2K, POLR2M, POLR3A, POLR3B, POLR3C,
POLR3D, POLR3E, POLR3F, POLR3G, POLR3GL, POLR3K, POLRMT, POM121, POM121C, POMP, POMT2, PON2, PON3, POP1, POP5, POP7, POR, POT1, POU2AF1, POU2F1, POU2F3, PPAN, PPAN-P2RY11, PPARD, PPARGC1A,
PPCDC, PPCS, PPEF1, PPFIA1, PPFIA3, PPFIBP1, PPFIBP2, PPHLN1, PPIA, PPIB, PPID, PPIE, PPIG, PPIH, PPIL3, PPIL4, PPIP5K2, PPM1A, PPM1D, PPM1F, PPM1G, PPM1H, PPM1K, PPM1K-DT, PPM1L,
PPME1, PPP1R11, PPP1R12A, PPP1R12B, PPP1R12C, PPP1R15B, PPP1R16A, PPP1R1B, PPP1R2, PPP1R26, PPP1R35, PPP1R35-AS1, PPP1R37, PPP1R3D, PPP1R3E, PPP1R42, PPP1R8, PPP1R9A, PPP1R9B, PPP2CA, PPP2CB, PPP2R1A, PPP2R1B, PPP2R3C, PPP2R5A,
PPP2R5B, PPP2R5C, PPP2R5D, PPP2R5E, PPP3CB-AS1, PPP3R1, PPP4C, PPP4R3B, PPP4R3B-DT, PPP6C, PPP6R1, PPP6R3, PPRC1, PPT1, PPT2, PPT2-EGFL8, PPWD1, PQBP1, PRADC1, PRAF2, PRAG1, PRAME, PRAME-AS, PRANCR, PRC1,
PRCC, PRCD, PRCP, PRDM1, PRDM10, PRDM10-DT, PRDM15, PRDM4, PRDX1, PRDX2, PRDX3, PRDX5, PRECSIT, PRELID1, PRELID2, PRELID3A, PRELID3B, PREP, PREPL, PRIM2, PRIMPOL, PRKAB1, PRKACA, PRKACB, PRKAG1,
PRKAR1A, PRKCD, PRKCE, PRKCH, PRKCI, PRKCSH, PRKD2, PRKDC, PRKN, PRKRIP1, PRLR, PRMT3, PRMT5, PRMT5-DT, PRMT6, PRMT7, PRMT9, PRNP, PROCA1, PRODH2, PROM2, PRORP, PRORSD1P, PROS1, PROSER1,
PROSER3, PRP4K, PRPF18, PRPF19, PRPF3, PRPF31, PRPF38A, PRPF38B, PRPF39-DT, PRPF4, PRPF40A, PRPF40B, PRPF6, PRPH, PRPSAP1, PRR11, PRR13, PRR14, PRR14L, PRR15, PRR29, PRR3, PRR7, PRRC2B, PRRG2,
PRRG4, PRRT1, PRRT2, PRRT3-AS1, PRSS22, PRSS27, PRSS36, PRSS47P, PRXL2A, PRXL2B, PSCA, PSD4, PSEN1, PSENEN, PSMA1, PSMA2, PSMA3-AS1, PSMA4, PSMA5, PSMA6, PSMA7, PSMB1, PSMB10, PSMB3, PSMB4,
PSMB5, PSMB6, PSMB7, PSMC1, PSMC2, PSMC3, PSMC3IP, PSMC4, PSMC5, PSMC6, PSMD11, PSMD12, PSMD14, PSMD14-DT, PSMD2, PSMD3, PSMD4, PSMD5, PSMD6, PSMD7, PSMD7-DT, PSMD8, PSMD9, PSME3, PSME3IP1,
PSME4, PSMF1, PSMG2, PSMG3, PSMG3-AS1, PSPH, PSRC1, PSTK, PSTPIP1, PTAR1, PTBP3, PTCD1, PTCD2, PTCH1, PTDSS2, PTEN, PTER, PTGER4, PTGES2, PTGES2-DT, PTGES3L, PTGES3L-AARSD1, PTGR1, PTGR2, PTGR3,
PTGS1, PTK2, PTK2B, PTK6, PTK7, PTMA, PTP4A2, PTPA, PTPDC1, PTPN1, PTPN11, PTPN12, PTPN14, PTPN21, PTPN23, PTPN23-DT, PTPN6, PTPRG, PTPRG-AS1, PTPRH, PTPRM, PTRH1, PTRHD1, PTS, PTTG1IP,
PUF60, PUM2, PUM3, PURA, PURB, PUS10, PUSL1, PVT1, PWP1, PWWP3A, PXMP2, PXN-AS1, PXT1, PXYLP1, PYCR2, PYGB, PYGO2, PYM1, PYROXD1, PYROXD2, PYURF, QARS1, QNG1, QPCTL, QRICH1,
QRSL1, QSER1, QSOX1, QTGAL, QTRT2, R3HCC1, R3HCC1L, R3HDM2, R3HDM2-DT, R3HDML-AS1, RAB11A, RAB11FIP1, RAB11FIP3, RAB11FIP4, RAB11FIP5, RAB14, RAB17, RAB17-DT, RAB18, RAB19, RAB24, RAB25, RAB26, RAB27A, RAB2B,
RAB30, RAB30-DT, RAB31, RAB32, RAB35, RAB35-AS1, RAB3C, RAB3D, RAB3GAP2, RAB3IL1, RAB3IP, RAB3IP-DT, RAB42, RAB43, RAB4A, RAB4A-AS1, RAB5A, RAB5B, RAB5C, RAB5IF, RAB6A, RAB7A, RAB8A, RABEP2, RABEPK,
RABGAP1L, RABGAP1L-DT, RABGEF1, RABGGTA, RABGGTB, RABIF, RABL2A, RABL2B, RABL3, RABL6, RAC1, RACK1, RAD1, RAD17, RAD18, RAD21, RAD23A, RAD50, RAD51, RAD51-AS1, RAD51C, RAD52, RADIL, RAE1, RAG1,
RALA, RALB, RALBP1, RALGAPA1, RALGAPB, RALGDS, RALY, RAMAC, RAN, RANBP1, RANBP2, RANBP6, RANBP9, RANGAP1, RANGRF, RAP1B, RAP1GAP, RAP1GAP2-AS1, RAP2A, RAP2B, RAPGEF3, RAPGEF5, RAPGEF6, RAPH1, RARA,
RARG, RARS1, RARS2, RASA1, RASAL2, RASSF4, RASSF7, RB1, RB1-DT, RB1CC1, RBAK, RBAK-RBAKDN, RBBP5, RBBP8, RBBP8NL, RBBP9, RBCK1, RBIS, RBM10, RBM12, RBM12B, RBM12B-DT, RBM14, RBM14-RBM4, RBM15-AS1,
RBM15B, RBM17, RBM18, RBM19, RBM20, RBM22, RBM23, RBM25, RBM27, RBM27-POU4F3, RBM28, RBM3, RBM34, RBM39, RBM4, RBM42, RBM45, RBM47, RBM48, RBM4B, RBM6, RBM8A, RBMX, RBMX2, RBMXL1,
RBP4, RBPJ, RC3H1, RC3H1-DT, RC3H2, RCAN1, RCAN3, RCC1L, RCC2, RCCD1, RCE1, RCHY1, RCL1, RCN2, RCOR1, RCOR3, RDH10, RDH10-AS1, RDH13, RDM1, RECQL, RECQL4, RECQL5, REEP3, RELA,
RER1, RERE, RERG, RESF1, REST, RETREG2, RETREG3, RETSAT, REV1, REV3L, REX1BD, REXO2, REXO4, REXO5, RFC1, RFC2, RFC3, RFC4, RFC5, RFESD, RFFL, RFK, RFT1, RFWD3, RFX3,
RFX4, RFXANK, RGL1, RGL2, RGL3, RGMB, RGMB-AS1, RGN, RGP1, RGS12, RGS14, RGS20, RGS3, RGS5, RGS7BP, RHBDD2, RHBDD3, RHBDF1, RHOA, RHOB, RHOBTB2, RHOBTB3, RHOC, RHOF, RHOH,
RHOJ, RHOQ, RHOT2, RHPN1-AS1, RIBC1, RIC8A, RIC8B, RICTOR, RIDA, RIGI, RILP, RILPL2, RIMOC1, RIN1, RIN2, RING1, RINL, RINT1, RIOK1, RIOK2, RIOK3, RIOX1, RIPK1, RIPK2, RIPK4,
RIPOR1, RIT1, RITA1, RLF, RLIG1, RMC1, RMDN1, RMDN2, RMDN3, RMND1, RMP24, RMP64, RMRP, RN7SK, RN7SKP175, RN7SL1, RN7SL141P, RN7SL2, RN7SL346P, RN7SL363P, RN7SL521P, RN7SL525P, RN7SL621P, RN7SL73P, RN7SL832P,
RNA5SP18, RNA5SP21, RNA5SP283, RNA5SP440, RNA5SP477, RNA5SP481, RNA5SP74, RNA5SP89, RNASE11, RNASEH1, RNASEH1-DT, RNASEH2A, RNASET2, RND1, RNF10, RNF103, RNF103-CHMP3, RNF111, RNF113A, RNF115, RNF121, RNF123, RNF126, RNF13, RNF130,
RNF135, RNF138, RNF139, RNF139-DT, RNF14, RNF141, RNF144B, RNF145, RNF149, RNF157-AS1, RNF166, RNF167, RNF168, RNF169, RNF170, RNF181, RNF185, RNF19A, RNF207, RNF213-AS1, RNF214, RNF216, RNF216P1, RNF220, RNF225,
RNF25, RNF34, RNF4, RNF40, RNF41, RNF43, RNF44, RNF6, RNF7, RNF8, RNFT1, RNFT1-DT, RNFT2, RNGTT, RNMT, RNPEP, RNPEPL1, RNU1-103P, RNU11, RNU12, RNU2-17P, RNU2-2, RNU2-63P, RNU4-1, RNU4-2

Factor: ETV4 (ETS variant transcription factor 4)
